microRNA set: RAB5B
Species: Homo sapiens
Database: miEAA, miRTarBase mature

microRNAs (180):
hsa-let-7c-5p, hsa-miR-106a-5p, hsa-miR-106b-5p, hsa-miR-1205, hsa-miR-1270, hsa-miR-1273h-5p, hsa-miR-1277-5p, hsa-miR-1293, hsa-miR-1295b-3p, hsa-miR-130a-3p, hsa-miR-130b-3p, hsa-miR-132-3p, hsa-miR-149-3p, hsa-miR-154-5p, hsa-miR-17-5p, hsa-miR-181c-3p, hsa-miR-182-5p, hsa-miR-183-5p, hsa-miR-185-3p, hsa-miR-185-5p, hsa-miR-1909-3p, hsa-miR-190a-3p, hsa-miR-1910-3p, hsa-miR-19a-3p, hsa-miR-19b-3p,
hsa-miR-204-5p, hsa-miR-20a-5p, hsa-miR-20b-5p, hsa-miR-211-5p, hsa-miR-212-3p, hsa-miR-214-3p, hsa-miR-22-3p, hsa-miR-23b-3p, hsa-miR-301a-3p, hsa-miR-301b-3p, hsa-miR-30b-3p, hsa-miR-30c-1-3p, hsa-miR-30c-2-3p, hsa-miR-31-5p, hsa-miR-3117-3p, hsa-miR-3122, hsa-miR-3150a-5p, hsa-miR-3150b-5p, hsa-miR-3152-5p, hsa-miR-3165, hsa-miR-3169, hsa-miR-335-5p, hsa-miR-340-3p, hsa-miR-340-5p, hsa-miR-3609,
hsa-miR-363-5p, hsa-miR-3650, hsa-miR-3652, hsa-miR-3666, hsa-miR-3689a-3p, hsa-miR-3689b-3p, hsa-miR-3689c, hsa-miR-3714, hsa-miR-374a-5p, hsa-miR-383-3p, hsa-miR-3913-5p, hsa-miR-3924, hsa-miR-4252, hsa-miR-4275, hsa-miR-4283, hsa-miR-4287, hsa-miR-4293, hsa-miR-4295, hsa-miR-4306, hsa-miR-4418, hsa-miR-4430, hsa-miR-4443, hsa-miR-4453, hsa-miR-4476, hsa-miR-4483,
hsa-miR-4489, hsa-miR-4505, hsa-miR-450a-1-3p, hsa-miR-4510, hsa-miR-4520-2-3p, hsa-miR-4536-5p, hsa-miR-4538, hsa-miR-454-3p, hsa-miR-4644, hsa-miR-4656, hsa-miR-4683, hsa-miR-4684-5p, hsa-miR-4685-3p, hsa-miR-4693-3p, hsa-miR-4728-5p, hsa-miR-4731-5p, hsa-miR-4747-3p, hsa-miR-4759, hsa-miR-4761-5p, hsa-miR-4774-3p, hsa-miR-4796-3p, hsa-miR-4802-5p, hsa-miR-483-3p, hsa-miR-5011-5p, hsa-miR-509-3-5p,
hsa-miR-509-5p, hsa-miR-5192, hsa-miR-5197-3p, hsa-miR-519a-3p, hsa-miR-519b-3p, hsa-miR-519c-3p, hsa-miR-519d-3p, hsa-miR-526b-3p, hsa-miR-548ah-5p, hsa-miR-548av-3p, hsa-miR-548c-3p, hsa-miR-5579-3p, hsa-miR-5586-3p, hsa-miR-5589-5p, hsa-miR-571, hsa-miR-5787, hsa-miR-605-3p, hsa-miR-609, hsa-miR-6127, hsa-miR-6129, hsa-miR-6130, hsa-miR-6132, hsa-miR-6133, hsa-miR-6134, hsa-miR-615-3p,
hsa-miR-620, hsa-miR-6507-5p, hsa-miR-6511a-5p, hsa-miR-6513-5p, hsa-miR-6514-3p, hsa-miR-6514-5p, hsa-miR-6515-5p, hsa-miR-6722-3p, hsa-miR-6745, hsa-miR-6748-5p, hsa-miR-6749-3p, hsa-miR-6756-5p, hsa-miR-6758-5p, hsa-miR-6760-5p, hsa-miR-6766-5p, hsa-miR-6769a-5p, hsa-miR-6769b-5p, hsa-miR-6771-3p, hsa-miR-6772-5p, hsa-miR-6776-5p, hsa-miR-6779-5p, hsa-miR-6780a-5p, hsa-miR-6785-5p, hsa-miR-6788-5p, hsa-miR-6799-5p,
hsa-miR-6800-3p, hsa-miR-6809-5p, hsa-miR-6826-5p, hsa-miR-6827-3p, hsa-miR-6836-5p, hsa-miR-6842-3p, hsa-miR-6849-3p, hsa-miR-6856-5p, hsa-miR-6869-5p, hsa-miR-6873-5p, hsa-miR-6876-5p, hsa-miR-6878-5p, hsa-miR-6883-5p, hsa-miR-6894-3p, hsa-miR-6894-5p, hsa-miR-7154-3p, hsa-miR-7160-5p, hsa-miR-760, hsa-miR-765, hsa-miR-766-5p, hsa-miR-7977, hsa-miR-8065, hsa-miR-8076, hsa-miR-8080, hsa-miR-8083,
hsa-miR-877-3p, hsa-miR-887-5p, hsa-miR-93-5p, hsa-miR-9500, hsa-miR-96-5p
